Organism: Mus musculus
Source: Enrichr library MGI Mammalian Phenotype 2017
Set type: genes associated with a phenotype

Genes (10):
Mysm1, Oca2, Lyst, Sox10, Rack1, Mc1r, Myo10, Pax3, Kit, Kitl

Gene list: MP:0011277 decreased tail pigmentation
